# regulation of somitogenesis

Organism: Bos taurus
Source: Gene Ontology annotations
Aspect: biological process
Evidence codes: IEA electronic annotation

Any process that modulates the frequency, rate or extent of somitogenesis.

Genes annotated directly (2):
- CDX2 (caudal type homeobox 2): involved in, IEA
- DLL1 (delta like canonical Notch ligand 1): involved in, IEA

Identifier: GO:0014807
Parent terms: is a regulation of anatomical structure morphogenesis; is a regulation of multicellular organismal process
Regulates: regulates somitogenesis
